Organism: Homo sapiens
Source: Harmonizome dataset DisGeNET Gene-Disease Associations
Set type: disease
Association: gene-disease associations curated from genetic association studies
Measurement: genetic association by data aggregation from genome-wide association and other genetic association studies

Genes (47):
- AK4 (adenylate kinase 4)
- ARSA (arylsulfatase A)
- LCN2 (lipocalin 2)
- BRAF (B-Raf proto-oncogene, serine/threonine kinase)
- BMI1 (BMI1 proto-oncogene, polycomb ring finger)
- CHI3L1 (chitinase 3 like 1)
- CD24 (CD24 molecule)
- STAT1 (signal transducer and activator of transcription 1)
- HAVCR1 (hepatitis A virus cellular receptor 1)
- CXCL13 (C-X-C motif chemokine ligand 13)
- GSR (glutathione-disulfide reductase)
- IL18BP (interleukin 18 binding protein)
- ARSD (arylsulfatase D)
- PROM1 (prominin 1)
- SLC22A12 (solute carrier family 22 member 12)
- LRP2 (LDL receptor related protein 2)
- HARS1 (histidyl-tRNA synthetase 1)
- SOD2 (superoxide dismutase 2)
- COMMD3-BMI1 (COMMD3-BMI1 readthrough)
- REN (renin)
- ADGRG3 (adhesion G protein-coupled receptor G3)
- BMP7 (bone morphogenetic protein 7)
- POMC (proopiomelanocortin)
- ATN1 (atrophin 1)
- NOG (noggin)
- TEK (TEK receptor tyrosine kinase)
- MLYCD (malonyl-CoA decarboxylase)
- CRP (C-reactive protein)
- SRSF5 (serine and arginine rich splicing factor 5)
- TYR (tyrosinase)
- PTGS2 (prostaglandin-endoperoxide synthase 2)
- OAT (ornithine aminotransferase)
- SLC9A3 (solute carrier family 9 member A3)
- PADI4 (peptidyl arginine deiminase 4)
- PRDX3 (peroxiredoxin 3)
- PPARA (peroxisome proliferator activated receptor alpha)
- HGS (hepatocyte growth factor-regulated tyrosine kinase substrate)
- CTNNB1 (catenin beta 1)
- FABP1 (fatty acid binding protein 1)
- PLG (plasminogen)
- CABIN1 (calcineurin binding protein 1)
- MB (myoglobin)
- MUC1 (mucin 1, cell surface associated)
- HSPA9 (heat shock protein family A (Hsp70) member 9)
- SERPINE1 (serpin family E member 1)
- CUBN (cubilin)
- MT-CO2 (mitochondrially encoded cytochrome c oxidase II)

Set: Acute Kidney Tubular Necrosis
Link: https://www.disgenet.org/browser/0/1/0/C0022672
